Gluconeogenesis
Rattus norvegicus, Reactome, Enrichment Map gene sets

Identifier: R-RNO-70263.1
Note: members projected from human orthologs

Genes (26):
Aldoa Aldob Aldoc Eno2 Eno3 Eno4 ENSRNOG00000066746 Fbp1 Fbp2 G6pc1 G6pc3 Gapdh Gapdhs Gpi Pc Pck1 Pck2 Pgam1 Pgam2 Pgk1 Pgk2 Slc37a1 Slc37a2 Slc37a4 Tpi1
Tpi1l2
